Relations of Homo sapiens CEP97 in MSigDB transcription factor motif sets, through Pathway Commons

CEP97 has its expression controlled by ESR1; ESRRA; FOXO4; LEF1; MYB.